microRNA set: acetyl-CoA metabolic process (GO:0006084)
Species: Rattus norvegicus
Database: miEAA, GO Annotations indirect mature

microRNAs (1):
- rno-miR-122-5p
